Set: PMC7605554-media-2.xlsx-DEGs Specific For Each Wave-Late Up CD8 Specific
Species: Homo sapiens
Database: Enrichr library Rummagene signatures
Study: PMC7605554
Set type: gene sets mined from supplementary tables of open-access papers
Resource: https://rummagene.com/

Labelled up (87):
- AMPD2 (adenosine monophosphate deaminase 2)
- BNIP3 (BCL2 interacting protein 3)
- CAPG (capping actin protein, gelsolin like)
- CARD19 (caspase recruitment domain family member 19)
- CD7 (CD7 molecule)
- CD70 (CD70 molecule)
- CDC7 (cell division cycle 7)
- CENPI (centromere protein I)
- CEP55 (centrosomal protein 55)
- CHEK1 (checkpoint kinase 1)
- CHST11 (carbohydrate sulfotransferase 11)
- CLDN12 (claudin 12)
- CLPP (caseinolytic mitochondrial matrix peptidase proteolytic subunit)
- CXCL13 (C-X-C motif chemokine ligand 13)
- CYRIA (CYFIP related Rac1 interactor A)
- DDIT4 (DNA damage inducible transcript 4)
- DHRS3 (dehydrogenase/reductase 3)
- DTL (denticleless E3 ubiquitin protein ligase adapter)
- DUSP1 (dual specificity phosphatase 1)
- DUSP2 (dual specificity phosphatase 2)
- EFCAB7 (EF-hand calcium binding domain 7)
- EMP3 (epithelial membrane protein 3 (MAM blood group))
- ENDOU (endonuclease, poly(U) specific)
- EOLA1 (endothelium and lymphocyte associated ASCH domain 1)
- EOLA2 (endothelium and lymphocyte associated ASCH domain 2)
- FADS1 (fatty acid desaturase 1)
- FTL (ferritin light chain)
- GALM (galactose mutarotase)
- GALNT2 (polypeptide N-acetylgalactosaminyltransferase 2)
- GALR2 (galanin receptor 2)
- GLIPR2 (GLI pathogenesis related 2)
- GNGT2 (G protein subunit gamma transducin 2)
- GNPTAB (N-acetylglucosamine-1-phosphate transferase subunits alpha and beta)
- GPR35 (G protein-coupled receptor 35)
- GRAMD1B (GRAM domain containing 1B)
- GRPEL2 (GrpE like 2, mitochondrial)
- HEATR5A (HEAT repeat containing 5A)
- HMGN5 (high mobility group nucleosome binding domain 5)
- HOPX (HOP homeobox)
- HS1BP3 (HCLS1 binding protein 3)
- HSD3B7 (hydroxy-delta-5-steroid dehydrogenase, 3 beta- and steroid delta-isomerase 7)
- HVCN1 (hydrogen voltage gated channel 1)
- IDH1 (isocitrate dehydrogenase (NADP(+)) 1)
- IDS (iduronate 2-sulfatase)
- IGF1 (insulin like growth factor 1)
- IL10 (interleukin 10)
- IL23A (interleukin 23 subunit alpha)
- IL23R (interleukin 23 receptor)
- INSIG1 (insulin induced gene 1)
- IPPK (inositol-pentakisphosphate 2-kinase)
- KIAA0513 (KIAA0513)
- KIAA1671 (KIAA1671)
- LGALS1 (galectin 1)
- MLLT11 (MLLT11 transcription factor 7 cofactor)
- MRPL2 (mitochondrial ribosomal protein L2)
- MYO1G (myosin IG)
- NDUFC2 (NADH:ubiquinone oxidoreductase subunit C2)
- NDUFC2-KCTD14 (NDUFC2-KCTD14 readthrough)
- NINJ1 (ninjurin 1)
- NKG7 (natural killer cell granule protein 7)
- NQO1 (NAD(P)H quinone dehydrogenase 1)
- OTOF (otoferlin)
- PDXP (pyridoxal phosphatase)
- PFKFB3 (6-phosphofructo-2-kinase/fructose-2,6-biphosphatase 3)
- PLAUR (plasminogen activator, urokinase receptor)
- PLEKHF1 (pleckstrin homology and FYVE domain containing 1)
- PLP2 (proteolipid protein 2)
- PPARG (peroxisome proliferator activated receptor gamma)
- S100A10 (S100 calcium binding protein A10)
- S100A11 (S100 calcium binding protein A11)
- SERPINB9 (serpin family B member 9)
- SERPING1 (serpin family G member 1)
- SGTB (small glutamine rich tetratricopeptide repeat co-chaperone beta)
- SH2D4A (SH2 domain containing 4A)
- SKP2 (S-phase kinase associated protein 2)
- SLC27A2 (solute carrier family 27 member 2)
- SLC35C1 (solute carrier family 35 member C1)
- SLCO4A1 (solute carrier organic anion transporter family member 4A1)
- SMG5 (SMG5 nonsense mediated mRNA decay factor)
- SPAG6 (sperm associated antigen 6)
- STIMATE (STIM activating enhancer)
- STRIP2 (striatin interacting protein 2)
- SYTL3 (synaptotagmin like 3)
- U2AF1L4 (U2 small nuclear RNA auxiliary factor 1 like 4)
- VCAM1 (vascular cell adhesion molecule 1)
- XCL1 (X-C motif chemokine ligand 1)
- XCL2 (X-C motif chemokine ligand 2)
